Organism: Mus musculus
Source: miEAA, NPInter mature

microRNAs (2):
- mmu-miR-339-5p
- mmu-miR-342-3p

microRNA set: NONMMUG001827
